Organism: Homo sapiens
Source: Enrichr library Rummagene signatures
Set type: gene sets mined from supplementary tables of open-access papers
Resource: https://rummagene.com/

Labelled down (317):
ABCC3, ACTA2, ACVRL1, ADAM12, ADAM9, ADAMTS1, ADAMTS5, ADGRA2, AEBP1, AGPAT3, AHNAK, AK5, ALPK2, ANGPTL2, ANPEP, ANTXR1, ARID5B, ATP2B4, ATP8B1, BACE1, BGN, BICC1, C1R, C1S, CA12,
CALHM2, CAMK2N1, CASP1, CASP4, CASP5, CAT, CAV1, CAV2, CAVIN1, CCDC80, CCDC92, CCDC9B, CD109, CD248, CD44, CD59, CD99, CDC42EP3, CDH11, CDKN2C, CEACAM1, CEACAM21, CEACAM5, CEACAM6, CEACAM7,
CEBPD, CEMIP, CERCAM, CLDN11, CLEC11A, CLEC3B, CLIP4, CNTN3, COL12A1, COL15A1, COL16A1, COL1A1, COL1A2, COL3A1, COL5A1, COL6A1, COL6A2, COL6A3, COLEC12, COMMD3, COPZ2, COX7A1, CPED1, CPQ, CREB3L1,
CRISPLD2, CRYAB, CTHRC1, CTSB, CTSK, DAB2, DCN, DDR2, DKK1, DKK3, DLC1, DOCK10, DPP4, DPYD, DRAM1, ECM1, EFEMP1, EFEMP2, EGFR, EMILIN1, EMP3, ENG, ENPP2, EPAS1, EVA1A,
FAM114A1, FAP, FBLN5, FBN1, FGF5, FIBIN, FILIP1L, FKBP9, FMN2, FN1, FOSL2, FOXF2, FRMD6, GALNT5, GAS1, GAS6, GBP1, GBP2, GBP3, GLIPR1, GLT8D2, GNG11, GPNMB, GPRC5A, GREM1,
GSTM3, HOXA9, HOXC6, HSPB3, HSPB6, HTRA1, IFI44, IFIT1, IFIT1B, IGFBP3, IGFBP5, IGFBP6, IGFBP7, IL1R1, IL6ST, IL7R, INPP4B, ITGA4, ITGBL1, KCNK2, KDELR3, KLF2, KRT33A, KRTAP1-1, KRTAP1-3,
KRTAP1-4, KRTAP1-5, LAMA4, LAYN, LGALS3, LMNA, LMO7, LOX, LOXL1, LOXL4, LPAR1, LPXN, LRP10, LRRN4CL, LTBP2, LTBR, LUM, LURAP1L, LY96, LYST, MAB21L1, MACROH2A1, MAMLD1, MAP1A, MBD2,
MBNL2, MEIS1, MEIS2, MFAP4, MFAP5, MGLL, MICAL2, MKX, MME, MMP1, MMP2, MMP3, MNDA, MOXD1, MR1, MSRB3, MVP, MXRA7, MXRA8, MYLK, MYOF, NDRG1, NFIC, NFIX, NID2,
NIPAL2, NNMT, NPR3, NR2F1, NR2F2, NRP1, NT5E, NTN4, NUPR1, OPTN, OSMR, OSR2, OXTR, P4HA2, PAMR1, PARVA, PCGF5, PCOLCE, PDCD6, PDE1C, PDGFC, PDGFRA, PDGFRB, PLP2, PLSCR4,
PMP22, POSTN, PPP1R3C, PRR16, PRRX1, PRSS23, PSG1, PSG3, PSG4, PSG6, PSG7, PSG8, PSG9, PSMB9, PTGS1, PTX3, PXDC1, PYHIN1, RAB32, RAC2, RBMS3, RCN3, RECK, RFTN1, RGCC,
RGMB, RGS4, RHOBTB3, RIN2, RPS6KA2, RUNX1, S100A4, SELENOM, SEMA3C, SEPTIN11, SERPINB2, SERPINB7, SERPINE1, SETD7, SFXN3, SGCD, SH3PXD2A, SHOX2, SIX1, SLC16A3, SLC22A4, SLC8A1, SLFN11, SLFN13, SLIT2,
SNAI2, SP100, SPOCD1, SPOCK1, SPON2, SQOR, SRGN, SRPX2, SSPN, STAT1, STING1, SULF1, SVEP1, SYNC, SYNE3, SYNPO2, TBX3, TBX5, TCEA3, TGFB1I1, TGFBI, TGFBR2, TGM2, THBS1, THBS2,
TIMP2, TIMP3, TMEM119, TMEM204, TNFRSF11B, TNS1, TSHZ1, TSPO, TWIST2, VAMP5, VASN, VDR, VEGFC, VGLL3, WNT5A, WNT5B, ZEB1

Gene list: PMC2941458-pone.0012664.s015.xls-down ES iPS-Unnamed 1
Study: PMC2941458
